# cell fate determination

Organism: Macaca mulatta
Source: Gene Ontology annotations
Aspect: biological process
Evidence codes: IEA electronic annotation

The cellular developmental process involved in cell fate commitment that occurs after cell fate specification, in which a cell is irreversibly committed to a cellular developmental fate which is heritable on cell division.

Genes annotated directly (1):
- NOTCH2 (notch receptor 2): involved in, IEA

Further genes annotated to more specific terms (3):
- ISL1 (ISL LIM homeobox 1)
- MESP1 (mesoderm posterior bHLH transcription factor 1)
- SOX17 (SRY-box transcription factor 17)

Identifier: GO:0001709
Parent terms: is a cellular developmental process; part of cell fate commitment
Child terms with annotated genes: cardiac cell fate determination (3)
